# MP_ASCITES

Organism: Mus musculus
Source: MSigDB 2026.2.Mm, Mammalian Phenotype Ontology

accumulation or retention of fluid within the peritoneal cavity

Members (25):
Angpt2, Angptl4, Bhlha15, Cd2ap, Clec1b, Dis3, Dnm1l, Esr2, Flt4, Foxn1, Hcst, Heg1, Hras, Ifng, Ivns1abp, Nras, Pik3ca, Pik3r1, Plcg2, Plvap, Sox18, Syk, Trim37, Vegfc, Zeb1

Exact source: MP:0005324
